2'-deoxyribonucleoside catabolic process
Macaca mulatta, Gene Ontology annotations

The chemical reactions and pathways resulting in the breakdown of any one of a family of organic molecules consisting of a purine or pyrimidine base covalently bonded to a sugar deoxyribose (a deoxyribonucleoside).

Identifier: GO:0046121
Synonyms: deoxyribonucleoside breakdown; deoxyribonucleoside catabolic process; deoxyribonucleoside catabolism; deoxyribonucleoside degradation
Parent terms: is a 2'-deoxyribonucleoside metabolic process; is a nucleoside catabolic process
Child terms with annotated genes: deoxyinosine catabolic process (3); deoxyadenosine catabolic process (1); deoxyguanosine catabolic process (4); pyrimidine deoxyribonucleoside catabolic process (1)
Aspect: biological process
Evidence codes: IBA biological aspect of ancestor; IEA electronic annotation

Genes annotated directly (1):
- DERA (deoxyribose-phosphate aldolase): involved in, IBA; IEA

Further genes annotated to more specific terms (5):
CDA, F7H566, GDA, PNP, XDH
